IKZF1
Homo sapiens, Harmonizome dataset ENCODE Transcription Factor Targets

IKAROS family zinc finger 1 (Ikaros). This gene encodes a transcription factor that belongs to the family of zinc-finger DNA-binding proteins associated with chromatin remodeling. The expression of this protein is restricted to the fetal and adult hemo-lymphopoietic system, and it functions as a regulator of lymphocyte differentiation. Several alternatively spliced transcript variants encoding different isoforms have been described for this gene. Most isoforms share a common C-terminal domain, which contains two zinc finger motifs that are required for hetero- or homo-dimerization, and for interactions with other proteins. The isoforms, however, differ in the number of N-terminal zinc finger motifs that bind DNA and in nuclear localization signal presence, resulting in members with and without DNA-binding properties. Only a few isoforms contain the requisite three or more N-terminal zinc motifs that confer high affinity binding to a specific core DNA sequence element in the promoters of target genes. The non-DNA-binding isoforms are largely found in the cytoplasm, and are thought to function as dominant-negative factors. Overexpression of some dominant-negative isoforms have been associated with B-cell malignancies, such as acute lymphoblastic leukemia (ALL). [provided by RefSeq, May 2014] (NCBI Entrez Gene Database, 10320)

Link: http://www.ncbi.nlm.nih.gov/gene/10320
Set type: transcription factor
Association: target gene-transcription factor associations by binding of transcription factor near transcription start site of gene
Measurement: transcription factor DNA-binding by ChIP-seq

Genes (2172):
PTPN22 EPB41L2 HIPK1 C2CD2 TNFRSF8 RFX1 VAMP5 ZNF292 SPAG7 SYNJ2BP CBY2 HARS1 USP12 NIPA1 MCC UGDH CLCN3 FBXO30 BACH1 OAS2 ANO6 CCR9 NCF2 ITGB8 ATAD2
MIR3143 MIR4471 BUB1 BLOC1S1-RDH5 LIMD1 FAM162A SP110 PDLIM5 TTI2 CTNNAL1 IL27RA KMT2E PPP2R2A MFSD2A IL7R BIRC2 MAST3 ASB2 CD19 CCDC117 TMEM106A WARS1 HELLS SELPLG CCDC28B
COX6A2 ICAM2 CYSLTR1 SIRPB1 CIDEB SEPTIN11 ST6GALNAC3 DCAF8 IFI16 C1orf54 TASL CD200R1 MBOAT1 TMBIM4 TUT7 IFITM2 LOC284648 BLCAP SLC35H1 DDR2 TOP2A LOC554206 CD200 IL12RB1 ANKRD49
TMEM231 USP32 BRWD3 DUSP14 LINC00426 C2CD3 MAP4K1 CEP350 CYREN MLXIP SLC25A11 MIR3945 LTB4R GRK5 CD53 E2F6 CCM2 KRABD5 HSDL2 DENND1B SMG7 ACTRT3 SRBD1 AMZ2P1 PRKD3
CRLF2 SUCO NOD2 GNPAT MIR3191 IL22RA2 TMEM14C MSANTD2 SPAST NRM BLNK ATP13A2 ART3 PPM1J SETD2 ZBTB10 PDCD1LG2 MPPE1 EMP3 ATL1 SLC1A5 ERCC6L2 ZBP1 VOPP1 PIK3C2B
BTN2A1 TRIM25 MYH9 KCTD20 INSC CXCR3 PEA15 MACC1 PRKCE RASGRP1 MAML2 NCEH1 ACTR3 ACY3 SNX10 UBL7 ANG ARHGAP31 FURIN LAMP3 ISG20 LRRC3C FANCF PDIA4 PPP2R3C
GBP6 TRAPPC10 GTF2E2 ANKRD17 USPL1 EVL BTF3L4 NKG7 PGAP6 TMA16 ZNF652 DPY19L4 SART3 MIR3202-2 TMT1A NFATC3 TLR5 GIPR SMG1 SRRD ERI2 CAMK4 TMEM167B PTK2 LINC00494
TLCD5 DARS2 CDCA3 KAZN FHIP1A CABLES1 RAB38 REEP5 H2BC11 THG1L HNRNPUL1 ARPC2 IL10RB LRRK2 CFAP107 ELOVL6 ZBTB21 MAVS FKBP14 TACSTD2 CAMK1D USP3 STAT2 MIR1260B UXS1
OTULIN TYROBP PRKCH PPP1R8 UBL3 NAGA RNF213 KCNQ5 HSH2D SFRP4 MPHOSPH9 GLRX GAL3ST4 BSG H1-4 H2AC12 ANLN AP4E1 SIGLECL1 ASXL1 EPC2 TMEM244 PDXK TCEA1 STAMBP
ARB2BP MIR3150B SCAMP4 KTI12 CYB5R5 TMSB10 PMAIP1 LRRCC1 EDN1 GRAP2 CCR7 MPV17L2 YPEL5 G0S2 MMAA FSD2 TMEM53 CDKN1B EPHB1 SIDT1 MGAT2 SPRY2 FCRL5 RNF43 PTMS
CHST7 PPME1 UBR7 FCRL4 LOC648987 PLAAT2 BCL2L2-PABPN1 FH TLR6 LSM14A CD101 BCL2L2 NRG2 HNRNPLL KIAA0040 STK38L FCER2 LRRC8C EHD4 SAA1 PTPN13 R3HCC1L ATAD2B SPIB CYS1
MIR1538 GNG5 SAMD10 TRMT61A RAD23A TLR7 DOCK10 TBC1D22B MIR3652 ADORA2A LY86 NR1I2 CD40 VNN2 PRKDC PAK2 RABIF TP63 TBC1D5 TBC1D9 TMPRSS13 PISD INTS13 PRKCI TMEM63B
HAVCR2 SHOC2 ACER2 SLCO5A1 RBM26-AS1 TARS1 MED6 MRE11 H2AC13 MAP1LC3B2 PLAGL2 MIR24-2 CUX1 KRT10-AS1 STING1 CREB3L4 LAMC1 PLAU WSB2 ZBTB17 RTP4 CCDC107 ZCCHC8 CTTNBP2NL NEK7
CAV2 ZFAT-AS1 MAP3K9 ACAP1 ZFP36L1 UBE2W PLEK SH3BP5 TRIM14 DPP4 LOC100131289 SNX16 TLNRD1 EXOSC9 LMO2 LOC100129083 LRP6 MARCKSL1 PRKD2 MIR4645 HAUS8 DOT1L MIR3613 CCDC88A ZNF33A
SIGLEC15 CTNND1 LOC100507600 IRF5 GRK2 PPAN-P2RY11 BTBD10 TLE4 WDR25 IRAG2 ACSM5 MYO1G ZNF136 PTGER4 NUP205 BAZ2B MZB1 NBPF10 POLK ZNF181 NFAT5 PIKFYVE HNF1B ELL3 BMF
ZNF223 CD69 FRK ETV3 FBXO5 FANK1 RB1 BLK GPD2 RSPRY1 SNX5 LOC400927 DGLUCY TESC ZNF20 MTPN TMEM63A MIR548H4 MPZL3 TUBA4A PIK3CA DUSP2 LINC01816 RBM38 XAF1
LINC02909 PIP4K2A ICAM1 MELK TMEM35B PCARE CDK14 HEATR6 COA1 FDX1 SERHL2 TFCP2 SLC9A9 CTSC GTF3A PLAC8 MCM8 SLFN13 UBAP2 PIK3CD-AS1 E2F5 APOBEC3H GCSAM AQP3 AP4S1
RASA2 TRIM13 H2BC5 XRN1 MTMR14 APOBEC3B RNASE6 TSC22D4 RUBCNL TMCO4 MIGA1 CBLB DEDD HORMAD2 VMP1 MORF4L2 HEPH INSIG2 CENATAC MIX23 CCR1 SPART-AS1 RAB4B CD70 PFN1
RAB33A NLRP3 SLC17A5 DPP9 VIPR1 HMGB1 TSPAN12 SNORA60 GLDC SNORA71E EIF4G3 POGLUT1 FNBP4 MIR3150A LZTS2 HNRNPUL2-BSCL2 FGFR1OP2 HADHB PBXIP1 TBC1D10A SPEN-AS1 ADAM19 RPS27L TSNAX-DISC1 BCL10
MMP9 BHLHE40 GALNT7 MS4A7 IGF2BP3 MTA3 DYNLT1 MIR3190 LRP12 MYOF FPGS AAK1 RAB3GAP1 C6orf62 TMIGD1 CNOT6L LOC100287944 DOK1 CD68 GABPB1 PPCDC RBM47 ZFAND3 MIR3184 TRPV3
GLUD1 TRMT11 RASSF3 ARHGEF2 ZNF366 ZNF230 TBX6 MIR4322 SEMA4A SCP2D1 MIR196A1 LCP1 CDH17 MIR142 LRRC31 TMSB4X GAS5 NOP14-AS1 NPHP4 IDH3A INO80D PSIP1 SPATA12 PYM1 TRIM22
DAP TNFRSF10A-DT SELL FYTTD1 CCDC167 LOC100505912 IDO1 CCL4 POLR3F CHD2 PICALM UCK2 DNAI2 LASP1 ECHDC1 MAK SLC39A1 LRFN4 RCN1 MIR1245A MIR4733 MIR4714 ZNF678 STAT4 GAPDH
MAB21L3 NUDT13 RILPL2 CARMIL1 SEPHS1 ZNF490 BIRC3 CDK17 MIR4715 RMRP KLHL3 LIN52 MIR1204 LY96 SMIM14 JAKMIP1 RNU11 RNASE4 CIITA GCH1 USP54 CBL ARFGEF2 IQCB1 ZMIZ2
IFIT3 LINC00173 IKBIP PKD2 FRMPD2 MDM2 MIR155HG ZBED5 TCP11L1 ABCB4 MRPL32 THY1 XBP1 SLC25A45 BROX PARM1 TNFAIP3 SEC24D RAB43 CEACAM1 ZFP91 RIMOC1 LOC100506136 ETFB CMC1
ARL3 YES1 DCAF12 SOAT2 CMTM6 BRD3 RYBP NDUFC1 SAV1 CHEK1 SDSL GRK3 LY9 N4BP2L1 PANK2 CCDC88C SACM1L ZSWIM4 POLG CHD9 IDH1 B3GNT7 LOC100506178 ZBED1 PLA2G4C
RABGAP1L IGFBP4 GOLIM4 RCHY1 ZNRF2 FCRL2 SLC31A1 EEF2 YBX3 OAS3 EBF1 LCORL RABEP1 CCDC141 KDM3A TRIP10 ATP11C FGF2 MLLT6 MB21D2 BID CYTOR IFIH1 TRPV2 SGPP1
PPFIBP2 MAP3K5 ZC3H12D FFAR2 LHFPL2 MIR1207 MIR4530 EGOT ZNF100 PSD4 RPL39 SASH3 MTRFR IMPA1 CSTF3 ARID3B MSN SYNJ2BP-COX16 BATF3 PARP2 NCAPH RWDD2B CAMSAP2 POGZ CPEB2
CCL15 POFUT3 HMBOX1 DDX60L RDX AARSD1 CEP170 PALMD RHEX HCST MLKL DEGS1 ARID4B NSMAF RFFL SERINC5 SLC3A2 SETBP1 GPR15LG DCLRE1A RBPJ SFXN2 PRDM1 ANKRD30BL NAPSA
MIR4462 ERO1B CREB3 SAT1 SSH2 SNORA12 PLPP3 FBXW11 GPCPD1 GGPS1 GOLM2 NCOA3 EEF1A1 GTF2I MCUB ADAMTS6 ZFYVE26 PIK3R6 MIRLET7F1 TAGLN2 LINC00265 RAP1GDS1 RNF168 CYP4V2 TTYH2
CFAP69 PGM2 UMODL1 SAMHD1 H2BC12 TPX2 ARHGAP15 RELA PTPN1 H3C10 HEATR1 TMEM147 IFNAR1 RBM26 TTC21B RAB35 CERK AHR SNORA67 BTN2A3P CFP RHOH SEH1L MTX3 FLI1
H1-2 CD5L GSTO1 LAMTOR2 SLC2A5 LINC00324 SLC2A4 CCDC124 NCK2 P2RY8 BTBD3 TBC1D22A CGAS KAT2B MYL12B MIR4797 LSR SH3RF1 QSER1 ZC3H12C PROB1 MAP3K1 MIR621 SYPL1 SLC25A13
RAC1 DCLRE1B CRIM1 PRSS42P PLSCR1 HPS4 PCF11 SCAF4 MIR3529 NF1 CHD4 RBMS3 CEPT1 NOM1 PCSK7 PTTG1IP DHRSX ELK4 KDM2A TRAPPC3 CD79A TTC21A TMEM123 STX12 DUSP22
SLC44A1 RSBN1L PILRA TRIM38 MINDY2 NETO2 BRWD1 ALOX12P2 FCRLA PRPF19 TNFSF11 SS18 MKLN1 LRRC8C-DT TMEM116 WTAP H4C4 NCF4 SMARCA4 FOXJ2 OR2AK2 M6PR FILIP1 MYC SFT2D2
IL18RAP PTGIR SSBP2 CLEC17A CD84 GPR171 FZD1 VPS13B RNF169 IL11RA MIR181A2HG ARHGAP18 MIR4493 MIR23AHG FAAH2 BST2 CDKN2A U2AF1 CRTAP TP53BP2 DPH5 DARS1 NOXA1 NAMPT PLS1
WWTR1-AS1 CCDC15 TPR QSOX1 HAUS1 RXFP4 MEX3C SIL1 PPP6R3 DZANK1 PLXNB2 LOC100506746 CCR5 CA11 RUNX3 E2F1 TNIK LOC100507156 SUGT1 NAB1 EEA1 BIN2 UBALD2 PSPH TNFRSF10A
WRNIP1 TPD52 SLC30A7 ZNF713 IL10RA ZCCHC10 GALNT3 TICAM1 PKN2 TRAF3IP3 TLDC2 LRRN3 DIS3L SUCLG2 SNORD31 DTX3L PA2G4 NCALD CORO1C MRPS11 FBXO46 EBI3 TMX1 AMD1 CCND2
EVI2A EXTL2 MIR612 CCDC14 LOC100506469 RAB10 SLC1A4 MARCKS CRTC2 GADD45A KLHDC9 ZBED8 CASP4 ZHX1-C8orf76 STX6 FANCI NSUN4 SLC35F2 CKAP2 ARHGAP21 SLC39A8 MALAT1 ALCAM AFF3 EAF2
TNFRSF17 PRR11 NUCKS1 ARSB BBLN PRDM10-DT DCAF1 HOMER2 FCAMR ZSCAN31 NRON TRIM47 MIR23A DOK2 TRAF4 TMEM277P SPRED1 F2RL3 CARD16 NUDT3 PITPNC1 CAMK2D TMEM80 SLC25A28 UBXN11
WDR89 PIGX TRAF6 TBL1XR1 MIR4708 PRP4K RUSC1-AS1 AHNAK ANKRD33B TXNDC12 LIPH IRF2BP2 PEX13 FGR SLC9D1 RPL24 LY75-CD302 FEZ1 LOC100288637 PXT1 SYMPK CD274 MVB12A ZNF700 SPG21
MIR4285 XIAP BAZ1A C11orf24 IFITM1 H4C12 CYBB CREBRF PKM WASL EXD3 PFAS SIRT1 PNRC2 ARHGAP11A LOC374443 L3MBTL4 MSGN1 TNFSF4 BBC3 B4GALT5 CCL22 RNF149 TBC1D30 IPCEF1
ALDH6A1 GPR180 ESCO2 PAWR KDSR MLLT3 MIRLET7I AKIP1 USP15 PNP CARD11 TRIM8 RPS29 RNF167 ESYT1 CCDC126 BTBD19 LOC153684 CCR10 HACD2 ROCK2 NAPEPLD SHQ1 LOC100506804 ZC2HC1A
RGS16 SLC35F5 TMEM87B ADAM17 BCAT1 ELOA BAZ2A SLC44A2 SLC25A32 HEG1 STXBP5 TNFRSF1A MFF BLOC1S1 FGD2 C10orf55 ORMDL3 TLN2 MARCHF6 RPRD2 ZNF878 CACNA1E SESN3 PDCD4 TLN1
PSME3IP1 SNTB2 ZMAT3 RTN4 INPP5F RGS21 ATF3 HMGN4 LOC400958 NUP62 OST4 TMEM109 TNFRSF10C ADA SZRD1 CRYZ PFKFB3 UHRF1 VAV3 P2RY10 ANXA1 FER AP1S3 SNORD99 ADAM10
ATE1 NFKB1 MIR27A CLDN12 SOWAHC BMAL2 HACD4 DUSP16 VTRNA1-1 GEMIN8 IL32 SIK3 ASPN FBXO3 FOXJ3 ZFP69B RERE ZNF622 ADPRH MIR620 MIR4734 MCL1 TM9SF2 MYNN CCDC102A
MTNAP1 DGKH WDFY4 RAP2B TMEM37 TLCD1 MIR4439 VTRNA1-2 EHBP1L1 TNIP1 RAB30 MIR3975 CLCN1 SREBF1 LYST NABP2 CDKN1A ABT1 HIVEP1 ADSL MIR589 GABPB1-IT1 USP18 MIRLET7A1 FLJ13224
POLD4 ATP5F1A PIK3IP1 CUEDC1 C1QTNF3 BEND6 POU2AF1 PSMB8 B3GNT1 CCNH NT5C2 AIDA DMTF1 SGPP2 APPL1 AURKB OR2T1 CTDSP2 TRIP12 HVCN1 HNRNPC NAA15 NMRK1 TYMSOS LRCH1
DPAGT1 HNRNPUL2 FCHSD2 LOC399815 SENP7 COL19A1 MYCBP2 SECISBP2 GBP4 DHFR2 SLC25A23 ZFR PTP4A2 SERF2 RCSD1 STAU2 LYPLAL1 LRRK1 OSBPL11 MIS18BP1 NBR1 KCNN3 TSNAX LOC646626 ARHGEF12
IL4 MIR3654 FOXK2 KIF15 CHRNA6 ADAT3 FLOT2 RPL36AL NKAPP1 ESAM GIMAP2 PPAN LAMB3 CPPED1 RICTOR IVL SLC12A6 CHLSN SRCAP BTF3 ATP2C1 LRP5 NFE2L3 KIAA1143 CSK
IFIT1 TEP1 PLK4 CFLAR IL12A MPRIP S100PBP EVC SPPL3 UBE2Z MYO9B ZFP91-CNTF ZBTB7B ACP2 BATF ALOXE3 CAMP DLGAP1 ILF3 ZFAS1 GFI1 H2AC14 MRPL14 FOXA3 TAPBPL
NSRP1 SLC15A3 DGAT2L6 HSPA1L FRG1 LCOR CAVIN3 NBN UVRAG SLC23A1 RTL3 ABCD2 PLEKHG7 LOC286359 HSP90B1 SELENOH RAD52 CD99P1 PMFBP1 PPP2R5A KANSL3 FERMT3 SLFN11 ZNF267 LOC730101
MAP2K1 ZPBP2 PVT1 AGPS JAK2 CCDC198 VIM IPO7 CD52 RUBCN CBX6 PNPLA1 MIR3142 GHRL DENND2D CDKN2B-AS1 ADCY3 ERCC6L2-AS1 CDCA7 GK RNF121 PSMD3 GPX1 AIFM1 TULP4
MIR484 CLDN1 LAPTM5 KCNA6 NAB2 WDR74 LAT2 PGAP1 MIR4437 JARID2 RASGRP4 SDCBP ZNF710 RNF122 TRIB1 KCTD19 PLEKHA8P1 NR1H3 H4C16 CD48 ATN1 CLEC7A TPP1 HIF1A-AS2 PDXDC2P-NPIPB14P
MYO3B CTR9 C1orf185 CPNE8 SPN APOBEC4 GBE1 H2BC9 ANXA4 ANTKMT CHRNA1 ROCK1P1 RAP1A PTRH2 TCL1A LOC100507346 ENDOD1 B4GALT6 C12orf57 PLAUR RAN MYO1E CPOX RFC2 WSB1
ATOSA TRMT6 MRPL1 STIM1 NOCT CDK6 ZEB1-AS1 HSBP1L1 LOC100132356 SLC7A7 CTC1 PIK3CD MUC17 ASAP1 NSD3 LILRB4 PHF20 CREB1 CALR DYTN RPL19P12 ABCA7 CDC23 ZNF799 DEAF1
POLR2A NADK ZKSCAN3 CERT1 H2AC11 FKBP15 RLIM NSUN3 GON4L NDE1 KPNA4 NBPF15 ATP6V0A2 MRPL37 ARHGAP17 PTPN11 JADE2 TYW3 POGLUT3 MT2A CDC50A AMZ2 HNRNPK MIR1238 INAVA
AMPD2 SLC30A6 TNFSF14 GAS2 ERP29 GADD45B SCIMP BBX WHAMM TASOR ERLIN2 SAMSN1 HTR2B BAG1 PIP4K2B ZBTB43 FBXO36 FBXO17 DGKA CBLL1 CNDP2 PPM1M ZNF217 ARHGAP35 ODR4
H3C7 MYPN PLD1 CD58 PARP15 NHLRC2 EIF2AK4 ZNF101 EGFEM1P OGFRL1 ZBTB41 CNTNAP1 GSTP1 MANBAL CEP68 HBS1L MIR155 LOC731424 WDR81 LPXN QPCTL MIDEAS DOCK7 IWS1 SEMA3C
MIR548Z ZBTB4 SUB1 LOC202181 LOC728743 MIR4278 ESR1 IL40 AP1S2 SNORA37 NUP210 MIR4273 AP4B1 ERCC1 ILRUN PRDM10 MAP4K5 RAB29 DAPP1 FAM111A ZNF219 IER3 LOC100130987 CTSS CHRNB3
TPCN1 MIR148A CLN3 RAB11A BRCA2 LOC63930 ITGB2 ACTN4 S1PR1 ZNF627 PLGRKT FAM91A1 SNORD113-7 LOC286367 KRTAP21-3 IL15 ZBED11 MYL12A MARF1 RHNO1 ZNF785 SLAMF1 ATP6V0A1 MTHFD2 EPM2A
PLA1A KMT2A CDK2 LOC100132891 IL4I1 RFX5 MSL2 DSTYK TNFRSF10D IKZF3 OASL TDRD3 AGO2 ARHGAP11B SNHG1 MIR4505 CD164 LINC02694 PTGR3 TREML2 MBD2 APPBP2 APOBR ETV6 NCKIPSD
TESPA1 SFI1 PRR14L GPR15 LMNB1 NMI ANXA6 IL21R SRGN GPR183 SYNCRIP LIX1L MAP2K3 GOT2 POPDC2 UPP1 AP2S1 DNAJC3 MYLK-AS1 CLOCK NIN SEC22B KLHL6 MIR146A UBQLN4
PRLR ATG16L2 LRRC36 ATP2B4 UTP3 SEPTIN6 SNORD22 INVS PARP8 UTP6 SLC39A13 PARP9 SKA2 ANKRD40 CCPG1 PIGV RIGI RGS6 ZNF341 KIF20A CD74 EPS15 RASA1 FAM184A MIR4522
STAB2 PSMA2 EPHB2 PARP14 LEKR1 GALM NFKBIZ SHTN1 NUP155 ABCA15P SKIL MIR623 CD72 TSPOAP1 ARID5A N4BP2L2 TESK2 TIFA SLC27A2 SERPINE1 LOC285484 SYT11 MIR3140 MRPL44 PCGF2
AKAP13 HIVEP2 INPPL1 GLS PSMA3 LOC100507557 MIR4724 ID2 MALT1 F11R CLINT1 LAP3 TPRA1 CLIC4 SH2B3 ATF7IP TMC6 SCAMP1 SLC25A30 RASA3 SSTR2 CASP10 SNRPD2 GPX4 ITGB1
AKIRIN1 TENT4B MORC3 DIP2B SMCO4 PLEKHH3 IL1RN MIR1245B PSMB3 PIK3R3 CCNL1 CR1 VHL TXLNB TNFSF13B ATF5 FCSK MAPK8 NUDT15 EMSY CD160 IL15RA LRRC43 SIGLEC10 MIR1537
ILF2 BCL2A1 MRPL46 GSDMB FRAT2 KCNAB2 ITGAL FNDC3B NAPSB PMVK PHF19 NID1 TNFAIP8L2-SCNM1 CYB5R2 CCDC150 LOC100128682 MIR4736 MIR365A SBK1 RANBP9 GPR108 DCLRE1C TMEM156 ABCA12 ARHGAP25
SNHG11 MTMR6 LGALS17A SUCNR1 CD80 TMBIM1 JHY PARP4 SLAMF7 LUZP6 RNU4ATAC CD22 HARS2 EDA2R P4HA1 IL27 TYMS MSC CAPN14 LIPN ARL8B MIR22HG ZMYND8 PLA2G6 LHFPL1
CCT6A ATRAID NQO1 RIC8B MGST3 VASH2 NECTIN1 MIR628 TPD52L2 PI4KB CFAP97 ASH1L SPAG9 IL23R PRKCB BTN2A2 MIR4687 TOB1 MCM4 MIR4521 COX20 ACSL1 PPP1R9B EPSTI1 ITGA4
ORC2 TACC1 CLECL1 MAGEF1 ZEB1 AMT SLC10A7 BBIP1 ETHE1 TCF3 LINC00339 STRN3 TPMT CES1 BARD1 NPC1 PLEKHA8 CD244 OAS1 SIDT2 MCCC1 ST3GAL3 ZNF83 FTH1 MKKS
GORASP1 AP3B1 MIR3202-1 DDX3X SEPTIN10 EHD1 HADHA SAA2 DDI2 GPR55 SDE2 RELL1 SYTL3 POLI KIF2C MAP3K7CL SNX20 HIBCH KCNA2 PIK3CG MAP3K8 TNFRSF11B XRCC1 AFF1 KLKP1
CCDC6 SCLY GPAT4 DHX15 CASK CXCR4 PHF23 PPP1R16B DRAM2 SLAMF8 TMC8 TRA2A DENND5A APOL6 H4C5 SLC11A2 BACC1 ITGAV LINC00309 H2AC20 CCL3 ZNF462 KATNAL1 OSTF1 CLASP1
WBP4 ERN1 H4C9 MIR567 FOXN2 MTMR4 PRKCD VTRNA1-3 ITGB7 MIR128-1 LINC01465 PDIA6 TNFRSF10B RB1CC1 SHLD1 ANKRD22 FSAF1 REPIN1 PIP5K1B MTO1 CARD19 OR5B21 JPH4 VAV1 MIR4270
CTDSPL2 BUD13 PEX5L NUP35 TRAPPC2 TNFSF9 CLIP2 ATP1A1-AS1 SMG9 RNF125 DNAJC5 APBB1IP LOC100134368 SMR3A CCNB1IP1 UNC5C RAB11FIP1 ZBTB6 DNASE1L3 RESF1 FMNL3 DENND2B SPRY4 CNOT12 BRI3BP
TTF2 TFB1M NEAT1 CAP1 IL6ST BLVRA LY75 AMACR RNASEL GLTP TTC9C CEP19 ARHGAP42 CTSZ RAB8B CHMP7 H2BC21 GPR132 TMEM243 RNF11 PSEN1 PALM2AKAP2 ABI2 PTPRCAP ADARB2
BCL2 DTX4 ZNF775 NCOR2 RAB12 SUSD3 TMEM219 ENC1 CFL2 GPR65 EXOSC5 LOC286059 ERP44 TICAM2 HMSD H2BC14 BTLA SLX4 IL6R LITAF IL3RA NDC1 SNORD74 NIBAN3 NDFIP2
LOC100506801 CNPY3 CFLAR-AS1 PLEKHA1 NR3C1 ADGRG5 MIR548C TNFRSF13B DHRS12 MIR4526 USP53 CCDC7 WEE1 NUP85 RO60 LOXL3 EMID1 CHMP5 FANCL UPF3B JCHAIN PCYT1A RMI1 TNFSF15 LINC01963
MPEG1 DENND11 ANXA5 RABEP2 H2BC8 TUBA4B TRIM5 MTHFD1L YEATS2 AICDA ENO4 INTS9 ATP6V1A RAB4B-EGLN2 TTYH3 FLNA EED MIR766 VASP SLC10A2 NEK8 SLC1A1 DCUN1D2 DSCR9 UEVLD
SMG7-AS1 TRAF1 NEDD9 ZNF460 HLA-DRB5 DENND3 STIMATE PTPN12 ARHGEF1 MTF2 RALBP1 CD63 HLX DNASE2 DENND1A NFKBIA POLR3E NFKBIE BRWD1-AS1 SHF CDC42SE2 STIL UCHL5 DYNLT4 TTC41P
CD27 AKR1B15 TLR1 TMEM217 DDX59 PPM1D AVEN CCSER2 ZNFX1 MCOLN2 ZNF512 GYPC PGM2L1 AKR1D1 IER5 NUDT9 LRRC8D METTL21A ELK3 LSP1 PMEL C11orf42 H2AC8 TRIM69 SLC7A6
SIRPG GIMAP8 BMP2K MAN1A1 MC1R SPATS2 LPGAT1 SLC9C1 TAB2 SEPTIN9 MGC16275 IL7 PLEKHO1 H3C12 RIC1 MREG HERC6 PPP6R1 FAM24B-CUZD1 ERBIN GAS2L3 H2AC21 UBE2E1 CSTA LOC81691
FYN ITPR1 MIR21 CCDC171 H4C8 LOC152225 ATP5PO LILRB1 AIM2 SEC11C PREX1 YARS1 SAA2-SAA4 MIR200C LOC100133315 CENPN EFNA5 VCF1 GCNT1 SEMA6B PIK3R5 SET SMARCC2 LOC100288911 SSR1
SEPTIN7 CDC42EP4 PRORP PTPRG CD37 CEP135 CHRAC1 RHOG CAAP1 KLRG1 EIF2S3 MYO1D DOC2GP MX2 GIMAP6 THAP6 DSG2 ARL5B APAF1 DCAF13 AGBL5 MATCAP2 DDX10 RNF19A FAM111B
KIFAP3 KSR1 WDFY2 IKBKE BHLHE22 POFUT1 ORAI3 NR1D2 ARL6IP5 A4GALT GNAI3 GUSB ZBTB37 STX7 LCK SNX3 LOC100128573 CMAHP NFKBID TRAF3IP2-AS1 SWAP70 GPR157 UPF2 VDAC3 HMHB1
ANGPTL6 ARHGAP24 MYB SP140 RPPH1 PIK3AP1 RUNDC1 WDR44 PMCH FAM24B LCP2 MIR423 PLEC CD59 SNX29 PSMC3IP CENPL SFT2D3 ERF TBC1D10C HPF1 TEX264 PTPN6 STIMATE-MUSTN1 SLC26A4
MIR7-2 CREBL2 DDX6 GON7 FIGNL1 ST7-AS1 FUT4 ZBTB32 OFD1 CD300A GPR84 ZNF780A ATP11A RGS1 HLA-DQA1 SMAD7 EMB TIPE2 PLEKHA2 CMC2 TBC1D4 EIF4ENIF1 OXTR CITED2 TMOD1
ZNF791 HAAO FOXM1 PUS10 MIR141 STK38 PSMA6 MED15 LINC00273 SLX4IP IKZF2 LINC00589 ARRB2 ANTXR2 LRP10 IL23A GPR18 SPOP NSMCE3 ST8SIA4 WDTC1 MGME1 TBC1D1 MGAT5 LOC728175
SUPT16H DENND4A USF1 STX11 GEMIN2 REV3L NCRUPAR ARPC5 CA13 TFAM TEFM BRD8 STAU1 ELOF1 H2BC13 MIR4513 NAA50 MLLT10P1 SRSF3 NIBAN1 MEOX1 CD47
